Kinase: GAK (cyclin G associated kinase)
Species: Homo sapiens
Database: KEA3, PhosphoSitePlus 2021 library
Content: substrates from PhosphoSitePlus

Substrates (2):
- CLTC (clathrin heavy chain)
- TP63 (tumor protein p63)
